Organism: Homo sapiens
Source: miEAA, miRTarBase mature

microRNAs (24):
hsa-miR-5011-5p hsa-miR-329-3p hsa-miR-362-3p hsa-miR-3613-3p hsa-miR-183-3p hsa-miR-603 hsa-miR-7-1-3p hsa-miR-511-3p hsa-miR-4789-3p hsa-miR-548t-5p hsa-miR-548ah-5p hsa-miR-5688 hsa-miR-7-2-3p hsa-miR-29a-3p hsa-miR-190a-3p hsa-miR-3609 hsa-miR-223-5p hsa-miR-495-3p hsa-miR-3924 hsa-miR-3941 hsa-miR-297 hsa-miR-567 hsa-miR-548az-5p hsa-miR-8485

microRNA set: ADAMTS9
